# PMC8550965-41375 2021 1235 MOESM2 ESM.xlsx-HNT-34 RUNX1-Gene Names RUNX1

Organism: Homo sapiens
Source: Enrichr library Rummagene transcription factors
Set type: gene sets mined from supplementary tables of open-access papers
Resource: https://rummagene.com/

Genes (145):
AHDC1, ARID1A, BCLAF1, BLM, BMS1, BRD3, BRF1, BUB3, CAPZB, CBFB, CBX3, CCNT1, CDC37, CDC5L, CORO1A, CPSF6, CREBBP, DDX24, DHX38, DNMT3B, DPF2, EDF1, EEF2, EIF1AX, EIF1AY,
EIF2S2, EIF3A, ELF1, EP300, EPS15L1, FTSJ3, FUBP1, GATAD2B, GPATCH4, GSE1, HMG20A, HNRNPA3, HNRNPH1, HNRNPR, HNRNPU, HSPA8, ICE1, IK, IKBKG, ILF3, KIF5B, KIFC1, LASP1, MCM4, MED7,
MGA, MOCOS, MSH6, NCOR1, NELFB, NFATC1, NIPBL, NONO, NOP2, NSUN2, NUDT21, NUMA1, NUSAP1, PABPN1, PCLAF, PCNP, PDCD11, PHF14, PLAA, PML, PNN, POGZ, POLR2A, POLR2B, PPM1F,
PRDX1, PTMA, PYCARD, RACK1, RAI1, RAVER1, RBBP4, RBBP6, RBM14, RBM14-RBM4, RBM15, RFC3, RIF1, RMI1, RPA1, RPL7A, RPL8, RPS13, RPS18, RPS25, RPS8, RSF1, RSRC2, RTCB, RUNX1,
SCAF11, SCAF4, SET, SETSIP, SF3A1, SF3B2, SMARCA2, SMARCC1, SMARCC2, SMARCD2, SMARCE1, SMC2, SMC4, SNRNP200, SNRNP40, SNRPA, SON, SRSF3, SRSF4, SRSF5, STAT5A, SUGP1, SUMO2, SUPT6H, TAF8,
TAL1, TBL1XR1, TERF2IP, TGM3, THRAP3, THYN1, TKT, TMPO, TRIM24, TRIR, TRMT1L, TRPS1, UBE2I, UBTF, WDHD1, YTHDF3, ZEB1, ZNF609, ZNF740, ZRANB2

Study: PMC8550965
